Organism: Macaca mulatta
Source: Gene Ontology annotations
Aspect: biological process
Evidence codes: IBA biological aspect of ancestor; IEA electronic annotation

Genes annotated directly (3):
- RALBP1 (ralA binding protein 1): involved in, IBA; IEA
- TIAM1 (TIAM Rac1 associated GEF 1): involved in, IEA; IBA
- TIAM2 (TIAM Rac1 associated GEF 2): involved in, IBA; IEA

Genes annotated directly: involved in, IEA (65):
A0A5F7ZMW9 ABR ARHGAP18 ARHGEF18 BCAR3 BCR CCDC88A CCDC88C CHM CHML DAPK1 DOCK1 DOCK10 DOCK11 DOCK2 DOCK3 DOCK4 DOCK5 DOCK6 DOCK7 DOCK8 DOCK9 DVL2 DVL3 F6SS94
GDI1 GDI2 GMIP HACD3 KNDC1 LOC106995524 LOC107000592 LOC710293 LOC710997 LRRK1 LRRK2 MFHAS1 PLCE1 RABIF RALGDS RALGPS1 RALGPS2 RAPGEF1 RAPGEF2 RAPGEF3 RAPGEF4 RAPGEF5 RAPGEF6 RAPGEFL1 RASGEF1A
RASGEF1B RASGEF1C RASGRF1 RASGRF2 RASGRP1 RASGRP2 RASGRP3 RASGRP4 RGL1 RGL2 RGL3 SH2D3A SH2D3C SOS1 SOS2

Genes annotated directly: involved in, IBA (24):
VAV1, RASL12, ARHGAP12, RHEBL1, TSC2, DIRAS3, ARHGAP33, RALGAPA1, ARHGAP32, ARHGEF2, ARHGAP31, ARHGAP30, DIRAS2, RHEB, RAB42, ARHGAP8, ARHGAP15, VAV2, ARHGEF28, ARHGAP9, VAV3, ARHGAP1, ARHGAP27, AKAP13

Further genes annotated to more specific terms (109):
RAC1, MRAS, KSR1, BRAF, CTNNAL1, RAB30, RAP1A, TP53, DOK2, RASSF1, NISCH, KSR2, NKIRAS1, ROCK2, RAB4B, RAB33B, F6PM91, RAB35, EPS8L2, AIF1, GRAP, ARHGDIA, WASF1, ARHGAP35, ARHGAP5,
CDC42EP1, HRAS, RAB12, RERG, RHOA, CCNA2, PHACTR4, PIN1, C7H15orf62, KRAS, RAP1B, TAX1BP3, RHOT2, RAP2A, RAB21, SGSM3, NGFR, DEF6, MYO9B, DOK3, RALGAPB, RAB4A, RAB15, BRAP, GNA13,
RAP2C, USP8, ADGRG1, USP50, GNA12, RB1, NCKAP1, PDPN, RAB33A, RIT1, ARHGEF11, PLEKHD1, RAB9A, A0A5F8A3D7, WAS, RACGAP1, RALB, EPS8L3, EPS8L1, FARP1, RIT2, RALGAPA2, BRK1, ELMO1, NKIRAS2,
EXPH5, GARRE1, CDC42EP3, RRAS2, SWAP70, RIPOR1, CDC42EP4, ARHGDIB, RAB39A, GRB2, A0A5F8AKZ2, RHOG, DOK1, ROCK1, CYFIP1, AGTR1, RALA, RAB9B, RRAS, RAC3, MAPKAPK5, RTKN, RAP2B, CDH13, ARHGEF12,
CDKN1A, ERAS, COL1A2, NRAS, RSU1, RAB39B, ARHGDIG, EPS8, RHOT1

GO term: small GTPase-mediated signal transduction
An intracellular signaling cassette in which a small monomeric GTPase relays a signal.
Identifier: GO:0007264
Synonyms: small GTPase mediated signal transduction
Parent terms: is a intracellular signaling cassette
Child terms with annotated genes: Ras protein signal transduction (54); Rho protein signal transduction (43); Rac protein signal transduction (18); Rab protein signal transduction (14); Ral protein signal transduction (4); Rap protein signal transduction (13)
